hypodysplasia
Homo sapiens, Harmonizome dataset GeneRIF Biological Term Annotations

Set type: biological term
Association: gene-biological term associations from literature-supported statements describing functions of genes
Measurement: association by literature curation

Genes (8):
BMP4, PAX2, HNF1B, SIX2, ACE2, AGTR1, WNT4, UPK3A
